Relations of Homo sapiens SLC12A6 in MSigDB transcription factor motif sets, through Pathway Commons

SLC12A6 has its expression controlled by CBFA2T2; CBFA2T3; FOXF2; FOXO4; MYC; PAX4; RUNX1; TCF3; TP53; ZEB1.